GO term: glycosylceramide metabolic process
Species: Gallus gallus
Database: Gene Ontology annotations
Description: The chemical reactions and pathways involving glycosylceramides, any compound formed by the replacement of the glycosidic hydroxyl group of a cyclic form of a monosaccharide (or derivative) by a ceramide group.
Identifier: GO:0006677
Synonyms: glycosylceramide metabolism
Parent terms: is a ceramide metabolic process; is a glycosphingolipid metabolic process
Child terms with annotated genes: glucosylceramide metabolic process (8); galactosylceramide metabolic process (4); glycosylceramide catabolic process (4)
Aspect: biological process
Evidence codes: IEA electronic annotation

Genes annotated directly (1):
- ST6GALNAC6 (ST6 N-acetylgalactosaminide alpha-2,6-sialyltransferase 6): involved in, IEA

Further genes annotated to more specific terms (11):
B3GALT1, B3GALT2, B4GALT3, FA2H, GAL3ST1, GALC, GBA2, LOC107049673, LOC107050229, UGCG, UGT8L
